Organism: Danio rerio
Source: ZFIN single-gene phenotypes, by affected structure or process
Aspect: zebrafish anatomy

Genes whose perturbation gives this phenotype (2):
- fgf10a (fibroblast growth factor 10a): (poorly differentiated) AB + MO3-fgf10a ZDB-PUB-140220-17
- fgf3 (fibroblast growth factor 3): (neurogenesis decreased occurrence) fgf3<t26212/t26212>; nl6Tg ZDB-PUB-140220-17

Phenotype: vagal placode 3
Epibranchial placode that gives rise to vagal ganglion 3.
Identifier: ZFA:0001299
Parent terms: is a epibranchial placode
